Organism: Homo sapiens
Source: Gene Ontology annotations
Aspect: biological process
Evidence codes: IBA biological aspect of ancestor; IEA electronic annotation; IGI genetic interaction; IMP mutant phenotype; ISS sequence or structural similarity; TAS traceable author statement

Genes annotated directly (11):
- HDAC6 (histone deacetylase 6): involved in, IGI with HSBP1 PMID:28105056
- HIF1A (hypoxia inducible factor 1 subunit alpha): involved in, IMP PMID:19528298
- HSBP1 (heat shock factor binding protein 1): involved in, IMP PMID:28105056
- MAPT (microtubule associated protein tau): involved in, TAS PMID:26363795
- MGARP (mitochondria localized glutamic acid rich protein): involved in, ISS
- NEFH (neurofilament heavy chain): involved in, IMP (occurs in spinal cord motor neuron) PMID:7536898
- NEFL (neurofilament light chain): involved in, IMP PMID:15857389
- OPA1 (OPA1 mitochondrial dynamin like GTPase): involved in, TAS PMID:11017080
- SPAST (spastin): involved in, ISS
- SYBU (syntabulin): involved in, IBA; IEA
- TRAK1 (trafficking kinesin protein 1): involved in, IEA

Genes annotated directly: involved in, IBA (5):
ARMC10, ARMCX1, ARMCX2, ARMCX3, ARMCX6

Further genes annotated to more specific terms (5):
ACTR10 KIF5A KIF5B KIF5C KIFC2

GO term: axonal transport of mitochondrion
The directed movement of mitochondria along microtubules in nerve cell axons.
Identifier: GO:0019896
Synonyms: axon transport of mitochondria
Parent terms: is a mitochondrion transport along microtubule; is a axonal transport
Child terms with annotated genes: anterograde axonal transport of mitochondrion (4); retrograde axonal transport of mitochondrion (1)
